Organism: Candidozyma auris
Source: Gene Ontology annotations
Aspect: cellular component
Evidence codes: IEA electronic annotation

Genes annotated directly: located in, IEA (28):
- B9J08_002792
- B9J08_005301
- B9J08_004624
- B9J08_000316
- CJI97_001467
- B9J08_001087
- MEC1 (protein kinase MEC1)
- B9J08_001457
- CJI97_004763
- CJI97_003102
- B9J08_002059
- CJI97_005592
- B9J08_004116
- CJI97_003092
- B9J08_000061
- B9J08_000752
- B9J08_002675
- B9J08_003288
- B9J08_000904
- B9J08_000133
- B9J08_003855
- B9J08_003856
- B9J08_004219
- B9J08_001846
- B9J08_002253
- B9J08_003762
- MEC3 (Mec3p)
- B9J08_003800

Further genes annotated to more specific terms (13):
- B9J08_001295
- B9J08_001354
- B9J08_002794
- B9J08_003467
- B9J08_003474
- B9J08_003756
- B9J08_004999
- CJI97_001737
- CJI97_002326
- CJI97_003052
- CJI97_003714
- CJI97_004626
- CJI97_004950

GO term: nucleolus
A small, dense body one or more of which are present in the nucleus of eukaryotic cells. It is rich in RNA and protein, is not bounded by a limiting membrane, and is not seen during mitosis. Its prime function is the transcription of the nucleolar DNA into 45S ribosomal-precursor RNA, the processing of this RNA into 5.8S, 18S, and 28S components of ribosomal RNA, and the association of these components with 5S RNA and proteins synthesized outside the nucleolus. This association results in the formation of ribonucleoprotein precursors; these pass into the cytoplasm and mature into the 40S and 60S subunits of the ribosome.
Identifier: GO:0005730
Parent terms: is a intracellular membraneless organelle; part of nuclear lumen
Child terms with annotated genes: RNA polymerase I transcription regulator complex (1); nucleolar ribonuclease P complex (1); RNA polymerase I complex (4); nucleolar chromatin (1); box H/ACA snoRNP complex (1); small-subunit processome (5)
